Organism: Drosophila melanogaster
Source: Gene Ontology annotations
Aspect: biological process
Evidence codes: IBA biological aspect of ancestor; IEA electronic annotation; IMP mutant phenotype; NAS non-traceable author statement

Genes annotated directly (5):
- Sys1 (Sys1 golgi trafficking protein): involved in, IBA
- Rab14 (Rab14): involved in, IEA; IBA
- CG15099 (uncharacterized protein): involved in, IEA
- g (garnet): involved in, NAS PMID:10659786
- dor (deep orange): involved in, IMP PMID:12743107

GO term: Golgi to endosome transport
The directed movement of substances from the Golgi to early sorting endosomes. Clathrin vesicles transport substances from the trans-Golgi to endosomes.
Identifier: GO:0006895
Synonyms: Golgi to endosome vesicle-mediated transport; TGN to endosome transport; trans-Golgi to endosome transport
Parent terms: is a post-Golgi vesicle-mediated transport; is a cytosolic transport
